negative regulation of transcription by RNA polymerase I
Caenorhabditis elegans, Gene Ontology annotations

Any process that stops, prevents, or reduces the frequency, rate or extent of transcription mediated by RNA polymerase I.

Identifier: GO:0016479
Synonyms: down regulation of transcription from RNA polymerase I promoter; down-regulation of transcription from RNA polymerase I promoter; downregulation of transcription from RNA polymerase I promoter; negative regulation of transcription from Pol I promoter; negative regulation of transcription from RNA polymerase I promoter
Parent terms: is a regulation of transcription by RNA polymerase I; is a negative regulation of DNA-templated transcription
Regulates: negatively regulates transcription by RNA polymerase I
Aspect: biological process
Evidence codes: IMP mutant phenotype; ISS sequence or structural similarity

Genes annotated directly (2):
- lin-35 (Retinoblastoma-like protein homolog lin-35): involved in, ISS PMID:16876152
- ncl-1 (B box-type domain-containing protein;B-box type zinc finger protein ncl-1;RING-type E3 ubiquitin transferase): involved in, IMP PMID:9508766
